Relations of Homo sapiens MIR34C in curated interaction databases, through Pathway Commons

MIR34C interacts with AIMP1 (BioGRID) [PMID 28431233]; AIMP2 (BioGRID) [PMID 28431233]; APOBEC3B (BioGRID) [PMID 28431233]; ATF1 (BioGRID) [PMID 28431233]; C1QBP (BioGRID) [PMID 28431233]; DARS1 (BioGRID) [PMID 28431233]; DDX1 (BioGRID) [PMID 28431233]; DDX21 (BioGRID) [PMID 28431233]; DDX3X (BioGRID) [PMID 28431233]; DHX36 (BioGRID) [PMID 28431233]; EDC4 (BioGRID) [PMID 28431233]; EIF2AK2 (BioGRID) [PMID 28431233]; EPRS1 (BioGRID) [PMID 28431233]; FAM98A (BioGRID) [PMID 28431233]; FUS (BioGRID) [PMID 28431233]; HNRNPA0 (BioGRID) [PMID 28431233]; HNRNPA1 (BioGRID) [PMID 28431233]; HNRNPA2B1 (BioGRID) [PMID 28431233]; HNRNPA3 (BioGRID) [PMID 28431233]; HNRNPF (BioGRID) [PMID 28431233]; HNRNPH1 (BioGRID) [PMID 28431233]; HNRNPH2 (BioGRID) [PMID 28431233]; HNRNPH3 (BioGRID) [PMID 28431233]; HNRNPK (BioGRID) [PMID 28431233]; HNRNPL (BioGRID) [PMID 28431233].
MIR34C interacts with HNRNPM (BioGRID) [PMID 28431233]; HNRNPR (BioGRID) [PMID 28431233]; IARS1 (BioGRID) [PMID 28431233]; IGF2BP1 (BioGRID) [PMID 28431233]; IGF2BP2 (BioGRID) [PMID 28431233]; IGF2BP3 (BioGRID) [PMID 28431233]; KARS1 (BioGRID) [PMID 28431233]; KNOP1 (BioGRID) [PMID 28431233]; LARP7 (BioGRID) [PMID 28431233]; LARS1 (BioGRID) [PMID 28431233]; LIN28A (BioGRID) [PMID 28431233]; LRPPRC (BioGRID) [PMID 28431233]; MARS1 (BioGRID) [PMID 28431233]; MATR3 (BioGRID) [PMID 28431233]; MSI1 (BioGRID) [PMID 28431233]; MSI2 (BioGRID) [PMID 28431233]; NOL6 (BioGRID) [PMID 28431233]; NONO (BioGRID) [PMID 28431233]; NUDT21 (BioGRID) [PMID 28431233]; PDCD11 (BioGRID) [PMID 28431233]; PRMT1 (BioGRID) [PMID 28431233]; PTBP1 (BioGRID) [PMID 28431233]; PTBP3 (BioGRID) [PMID 28431233]; PTCD3 (BioGRID) [PMID 28431233]; PUF60 (BioGRID) [PMID 28431233].
MIR34C interacts with PURA (BioGRID) [PMID 28431233]; QARS1 (BioGRID) [PMID 28431233]; QKI (BioGRID) [PMID 28431233]; RARS1 (BioGRID) [PMID 28431233]; RBFOX2 (BioGRID) [PMID 28431233]; RBM14 (BioGRID) [PMID 28431233]; RBM14-RBM4 (BioGRID) [PMID 28431233]; RBM4 (BioGRID) [PMID 28431233]; RBMS2 (BioGRID) [PMID 28431233]; RTCA (BioGRID) [PMID 28431233]; RTCB (BioGRID) [PMID 28431233]; SF3B1 (BioGRID) [PMID 28431233]; SF3B2 (BioGRID) [PMID 28431233]; SF3B3 (BioGRID) [PMID 28431233]; SF3B4 (BioGRID) [PMID 28431233]; SFPQ (BioGRID) [PMID 28431233]; STRBP (BioGRID) [PMID 28431233]; SYNCRIP (BioGRID) [PMID 28431233]; TAF15 (BioGRID) [PMID 28431233]; TRA2A (BioGRID) [PMID 28431233]; TRA2B (BioGRID) [PMID 28431233]; U2SURP (BioGRID) [PMID 28431233]; UPF1 (BioGRID) [PMID 28431233]; UTP20 (BioGRID) [PMID 28431233]; XRN1 (BioGRID) [PMID 28431233].
MIR34C interacts with YBX1 (BioGRID) [PMID 28431233]; YBX2 (BioGRID) [PMID 28431233]; YBX3 (BioGRID) [PMID 28431233]; ZNF346 (BioGRID) [PMID 28431233]; ZNF385A (BioGRID) [PMID 28431233].